# HOXD11 (homeobox D11)

Organism: Homo sapiens
Source: ChEA3 tissue library, prostate
Content: genes co-expressed with the factor in samples of this tissue

Co-expressed genes (300):
ANXA8L1, ARL4D, ANXA8, HOXD10, TBC1D2, LPAR5, ST6GALNAC2, PYCARD, NTF4, UGT1A6, GPR87, PPP1R13L, CTB-60B18.23, TFCP2L1, NOTCH1, DAB2IP, SIRPA, KLK5, ITGB6, PLK2, S1PR5, FAT2, TRIM29, CTD-2135J3.4, CALML3,
SERPINB13, GSTP1, HOMER3, SLC7A5, SLC1A3, FOXC2, FZD10, SFN, TP63, MOB3B, CDKN2B, PDLIM1, RAB7B, SOX15, CYBA, AKR1B10, FBXO2, GPR68, EHD2, CORO6, RPL5P19, IFITM10, SH3RF2, STX10, SLC31A2,
CHADL, KLK8, KRT9, CGB7, PGAP4, SCNN1A, FOXQ1, KRT17, MMP14, RP11-736N17.9, DLK2, CASP1, ARL4C, HEG1, SACK1B, ARHGAP23, DSC3, IER2, PPP1R14C, SDC4, PKP2, SNAI2, CARD10, TPBG, ARPC2,
CAV2, ETHE1, IGSF3, CDH3, ATP13A5, THSD1, SCPEP1, RP11-295K3.1, ZFP57, CTSV, DLL1, NTN4, SLC4A11, AC003682.17, AJUBA, B4GALT1, SLC9A3, INPP1, EGFR, DDR1, PCSK9, NECTIN1, SLX1A, PPL, BLCAP,
PLCD3, S100A2, CELSR1, NIPAL4, MRC2, CTB-60B18.22, MMP28, RARG, S100A14, KRT16, LTBP2, PDPN, SPHK1, RAI14, LYPD3, CD82, GJB3, UGT1A4, SORCS2, IGFL1, CLTB, AC114812.5, CELSR2, GNA15, CAPN1,
CAPG, OSBPL3, NGB, PLEK2, PLP2, SLC38A5, ZFP36L1, CLMB, GJB5, AKIRIN2, SERPINB5, ALDH3A1, COL7A1, KLK7, PDLIM4, EFNB1, ITGB4, KLF5, ADGRG1, LRRC8A, IER5, TNS4, IER3, FXYD3, CERS3,
KRT14, NFE2L2, IL20RB, CSTA, PXDC1, HOXD9, CES2, HR, TTC7A, RAPGEFL1, AVPI1, GADD45A, C1QTNF5, PERP, CLIC3, OR1R1, PLXNA1, CARD17P, TRMT1, CDH13, CLDN1, SOX7, RNF128, ARHGEF4, DEPDC7,
OSBP2, NRG1, RIPK4, PNLDC1, ERF, TRAF3IP2, LGALS7B, INAFM1, TUSC1, LYLDT1, FOLR1, BNC1, DSP, KLK10, SYK, MCC, FLRT3, LIMA1, VSNL1, IL18, CAPNS2, GSDME, DUOXA1, CTD-2105E13.6, DKK3,
ALS2CL, BICD2, SLC3A2, TACSTD2, VAV2, MPZL2, OAT, FGFBP1, NKX1-2, FERMT1, IFNE, HOXA5, CNOT6LP1, DUOX1, STON2, LMO1, TPST2, CYP1A1, PSG4, AKR1C1, DNAJB3P, TRIP6, CPA2, SERINC2, CTSD,
RAB32, LAMA5, NACC1, RND3, IRX2, PITX1, CTC-518B2.8, DRC11, MICALL1, EPHB2, GJB6, H2AC10P, TNFRSF12A, KLF7, TMLHE, ESPN, CBLC, CH17-296N19.1, KRT17P3, MTSS2, KRT17P2, ITGA6, RHOD, TMEM40, S100A11,
LPCAT2, UGT1A2P, CDKN2A, ELF4, KRT17P6, P2RY2, COL5A1, RNF217, IL1RN, FXYD2, MEAK7, PI4K2A, CCNJL, KRT19, CNN2, RGS20, OSER1, TINAGL1, GSDMC, LIMK2, UNGP3, FEZ1, SERPINB2, TGM1, PARD6G,
ZNF219, FSTL3, STOM, AKR1C2, COL17A1, CARD19, DDIT4, DUSP7, ZNF385A, KRT17P1, KRT15, CEBPB, FGFR2, THEMIS3P, GLUL, PKN3, RAB38, PRSS12, IL1A, RAP2CP1, MRTFA, P4HA2, KRT16P4, SLC20A2, IGFL1P1
